# trimethyllysine dioxygenase activity

Organism: Xenopus tropicalis
Source: Gene Ontology annotations
Aspect: molecular function
Evidence codes: IEA electronic annotation

Catalysis of the reaction: 2-oxoglutarate + N(6),N(6),N(6)-trimethyl-L-lysine + O2 = 3-hydroxy-N(6),N(6),N(6)-trimethyl-L-lysine + CO2 + succinate.

Genes annotated directly (1):
- tmlhe (trimethyllysine hydroxylase, epsilon): enables, IEA

Identifier: GO:0050353
Parent terms: is a 2-oxoglutarate-dependent dioxygenase activity
